# Antp (Antennapedia)

Organism: Drosophila melanogaster
Source: GTRD 18.06
Method: at least one ChIP-seq meta-cluster of the factor in the promoter, -1000 to +100 bp from the transcription start site

Bound genes (473):
chn, lncRNA:CR45650, CG14968, mir-375, Acsf2, CG42524, CG7639, CG11151, org-1, slv, CG15390, pigs, eIF2Bbeta, Polr2H, CG13390, Pal1, CG7115, CHMP2B, htk, CG14965, stwl, CG8188, rdgC, Gapdh2, AANATL7,
Eip75B, deltaCOP, CG17544, dpa, asRNA:CR45928, CG8320, pre-mod(mdg4)-U, Kah, Aptx, ed, snoRNA:Psi28S-2949, CG4586, CG3587, tRNA:Tyr-GTA-1-7, pico, AMPdeam, CG33116, Fbw5, CG6511, Gs2, CG5098, lncRNA:CR44810, CG12643, InR, Ripalpha,
CG17896, CG2656, snoRNA:Psi28S-1232, CG4829, lncRNA:CR42794, Hrd3, lncRNA:CR44828, CG14818, Ino80, RhoGAP71E, RpL7, Act5C, CG11247, cnn, mrt, CG7737, CG17778, lncRNA:CR45668, CCT8, HmgZ, Atg17, CG2059, scaRNA:MeU5-C46, FBgn0028336, Gprk2,
NimC4, Hsp83, FBgn0259700, RpS10b, sbm, Elp5, Regnase-1, Atg8a, Acn, asRNA:CR45612, RhoBTB, RluA-1, Karl, CG9743, CG30457, RpL34b, Mur2B, lncRNA:CR44619, osp, CG45064, Reph, CG1812, CG32085, Dp, FBgn0086031,
CG42780, Ptpmeg2, dnc, mtSSB, milt, CG42542, snoRNA:Or-aca5, Hsp27, CAP, CG3253, CG17574, ph-p, GstE13, mthl1, mir-282, PIG-F, Ttc19, l(1)G0320, cm, CG18128, Nup37, SLIRP2, bic, Best1, Inx7,
lncRNA:CR44366, Stt3A, CG18622, Atet, Uhg4, par-6, mir-4981, Mal-A5, l(3)L1231, Ide, Gpat4, CG12096, RpS27, CG5758, CBP, CG1677, CG10479, magu, tRNA:Tyr-GTA-1-8, IntS6, Syx16, Sptr, NTPase, CG3009, CG32767,
snoRNA:Me28S-A982a, CG31174, CG30349, CG4497, Hexo2, ND-B17, Reg-5, sloth2, RhoGAP19D, moody, pre-mod(mdg4)-AB, asRNA:CR45008, Vinc, NK7.1, ArgRS, snoRNA:Me28S-G3255a, CG3437, HERC2, Hex-A, Vha13, RpS15Aa, Keap1, CG8036, CG1142, Boot,
CG31145, CG31224, mRpL41, nebu, bgcn, CG13018, CG15771, pre-mod(mdg4)-W, RabGGTa, pre-mod(mdg4)-C, Nup58, CG10413, Dus3, dsd, CG33169, sloth1, CG12316, CG5254, jagn, Setd3, pre-mod(mdg4)-X, Drat, PTPMT1, CG32573, Atf3,
CG11267, CG14762, pre-mod(mdg4)-AE, bves, Svil, Fsn, Tapdelta, CG13631, Fer2LCH, CG1275, Trmt6, alien, fray, CG13016, RasGAP1, MED16, CG14434, Ent2, Fhos, lncRNA:CR43626, CG8034, slgA, snoRNA:Psi28S-3327a, PKD, asRNA:CR43257,
for, Kank, tamo, mRpS23, spidey, Drp1, Rnp4F, Sur-8, RpL18A, l(2)gd1, CG12299, ninaG, tRNA:Asp-GTC-1-4, Rtca, Ugalt, Lmpt, CG10804, hpo, Tpst, fsd, Ykt6, Fer1HCH, CG5953, Smyd3, RpS28b,
Jwa, Brf, lin-52, Atg18a, pre-mod(mdg4)-E, Dys, asRNA:CR44512, RpS21, PIG-L, CG3609, spri, lncRNA:CR43963, CG42353, RpS5a, Kpc1, Gmppa, CG9147, CG7656, CG15747, Mkk4, CG43658, CG32115, OtopLa, lncRNA:CR45345, Top1,
CG8132, cmet, Adk2, SMC2, fliI, E23, Ac13E, Ercc1, bbx, RpL17, Pde6, Pex11ab, CG3857, lncRNA:CR31840, Chchd2, GlcAT-S, Vha16-5, sds22, cana, pre-mod(mdg4)-V, Tcs5, sls, sp3, CG3104, MESR4,
CG18549, Phs, CG33170, CG18661, prage, Syx4, CG17294, CG32982, tty, Xe7, lncRNA:flam, bcd, lilli, Msp300, Oatp30B, CG4297, CG31431, chb, Rtel1, bin3, CIA30, Zfrp8, twz, didum, RapGAP1,
Pdrg1, CG10600, Mer, eIF6, Hr96, nod, SNRPG, CG10165, amon, zf30C, CG31789, CG5757, CG45065, Try29F, aru, CenG1A, CstF64, Pex13, CG13921, nrv1, CG1607, asRNA:CR46005, Fbxl4, Unr, CG3919,
CG13896, CHES-1-like, Dus2, Bap60, Tsp42El, psidin, CG4860, CG4049, mRpS10, l(3)psg2, CG14610, swa, eEF1alpha1, CG4199, CG1635, Sumo, CG32022, EMC6, CG10628, Lon, CG42268, Gpdh1, CG5131, Rsbp15, CG8578,
hdm, Dpit47, PNPase, CG8841, nxf4, Spn88Eb, dpr14, Reps, Ac78C, GCS2beta, pre-mod(mdg4)-AD, dpr20, Sema1a, Dsp1, Mad, CG18480, ND-ASHI, ph-d, RpS4, PHDP, CG8306, CG13501, CG14100, Coa8, garz,
CG42671, Sesn, CG2930, Fem-1, lncRNA:CR33218, CG10802, sut1, Tusp, CG5535, ERR, FBgn0260441, CG15120, Obp99b, Dic1, CG17075, Sptz, PAN3, Elp6, Dpp10, pre-mod(mdg4)-Y, Moe, lncRNA:CR31044, MFS10, mlt, lace,
Tob, yin, Polr2F, sea, CG6833, CngA, Hsc70-5, Acbp1, CG2924, CG17982, MED15, yki, ds, CG34056, Ssl1, Mau2, Rdh1, Adck1, goe, CG8079, CG3552, CG42512, CG9921, CG7694, Chro,
CG7601, snoRNA:Me28S-A774b, COX5B, RpS3A, MICAL-like, ITP, jigr1, CG11170, TRAM, CG8531, CAH3, P5CDh1, lncRNA:CR44895, Art3, snoRNA:Me28S-A774a, Sfp26Ad, CG43736, Dh31-R, Piezo, dikar, IFT52, CG46311, conv
